Relations of Homo sapiens PIK3CA in curated interaction databases, through Pathway Commons

PIK3CA interacts with ABCB9 (BioGRID) [PMID 33961781]; ADAP1 (BioGRID) [PMID 12893243]; AFAP1L2 (IntAct) [PMID 34591642]; AKT1 (BioGRID) [PMID 19117013, 21041639, 21816939, 25793261]; AMBP (IntAct/BioGRID) [PMID 18230642, 18624398]; ANXA1 (IntAct/BioGRID) [PMID 34591612]; ANXA5 (IntAct/BioGRID) [PMID 34591612]; APLP2 (HPRD) [PMID 10490823]; APOA1 (IntAct/BioGRID) [PMID 34591612]; APPL1 (BIND/IntAct/BioGRID/HPRD) [PMID 10490823, 25241761]; ARAF (BioGRID) [PMID 28205554]; ARHGEF1 (BioGRID) [PMID 12754211]; ARL6IP4 (IntAct) [PMID 34591642]; ATP5IF1 (IntAct/BioGRID) [PMID 18230642, 18624398]; ATR (BioGRID) [PMID 10608806]; ATXN1 (IntAct) [PMID 32814053]; ATXN3 (IntAct) [PMID 32814053]; AVPR1B (BioGRID) [PMID 33961781]; BEX1 (IntAct/BioGRID) [PMID 25640309]; BEX2 (IntAct/BioGRID) [PMID 25640309]; BPIFA1 (IntAct/BioGRID) [PMID 34591612]; BPIFB1 (IntAct/BioGRID) [PMID 34591612]; BTN3A1 (BioGRID) [PMID 33961781]; CALD1 (IntAct) [PMID 34591642]; CALM1 (BioGRID) [PMID 27684187].
PIK3CA interacts with CALM2 (BioGRID) [PMID 27684187]; CALM3 (BioGRID) [PMID 27684187]; CALML3 (IntAct) [PMID 34591642]; CAP2 (IntAct) [PMID 34591642]; CAV1 (BioGRID) [PMID 33961781]; CBL (IntAct/BioGRID) [PMID 9119889, 11157475, 19380743]; CCND1 (IntAct) [PMID 34591642]; CCND2 (BioGRID) [PMID 28205554]; CCNT1 (IntAct) [PMID 34591642]; CD109 (IntAct) [PMID 34591642]; CD28 (BioGRID) [PMID 9915850]; CD40 (BioGRID) [PMID 12637493]; CDC23 (IntAct) [PMID 34591642]; CFL2 (IntAct) [PMID 34591642]; CGN (IntAct) [PMID 34591642]; CLTC (BioGRID) [PMID 27684187]; CNOT3 (BioGRID) [PMID 27684187]; CNTN1 (IntAct) [PMID 34591642]; COG4 (IntAct) [PMID 34591642]; COIL (IntAct) [PMID 34591642]; COL17A1 (IntAct) [PMID 34591642]; CORO1C (IntAct) [PMID 34591642]; CORO2A (IntAct) [PMID 34591642]; CRK (BioGRID) [PMID 19380743]; CRYBG1 (IntAct) [PMID 34591642].
PIK3CA interacts with CSF1R (BioGRID) [PMID 9380408]; CSF2RB (IntAct/DIP) [PMID 23526884]; CSNK1A1 (IntAct) [PMID 34591642]; CTNNB1 (BioGRID) [PMID 16219695, 27684187]; CYTH2 (BioGRID) [PMID 21041639]; CYTH3 (BioGRID) [PMID 21041639]; DAP (IntAct) [PMID 34591642]; DBN1 (IntAct) [PMID 34591642]; DDR1 (IntAct) [PMID 22057045]; DDX39A (BioGRID) [PMID 32393512]; DDX5 (IntAct/BioGRID) [PMID 18230642, 18624398]; DEFA5 (IntAct/BioGRID) [PMID 28514442, 33961781]; DERL1 (BioGRID) [PMID 28178653]; DGKZ (BioGRID) [PMID 12890670]; DHRS2 (HPRD) [PMID 11279232]; DLG1 (IntAct/DIP) [PMID 25253337]; DNAJB14 (IntAct) [PMID 34591642]; DNAJB6 (IntAct/BioGRID) [PMID 18230642, 18624398]; DOCK7 (IntAct) [PMID 34591642]; DPY30 (IntAct/BioGRID) [PMID 26496610]; DSC1 (IntAct/BioGRID) [PMID 34591612]; DYNC1LI1 (IntAct) [PMID 34591642]; EEF1A1 (BioGRID) [PMID 27684187]; EFHD2 (IntAct) [PMID 34591642]; EFNB2 (IntAct/BioGRID) [PMID 26186194, 28514442].
PIK3CA interacts with EGFR (BioGRID) [PMID 1845983, 8561895, 25754235, 28205554, 31959764]; ELAVL1 (IntAct) [PMID 34591642]; ELMO1 (IntAct) [PMID 34591642]; ERBB3 (IntAct/BioGRID) [PMID 11546794, 19411071, 24189400, 34591642]; ERLIN2 (IntAct) [PMID 34591642]; ESR1 (BioGRID) [PMID 11029009, 24051437]; EXT2 (IntAct) [PMID 34591642]; F10 (IntAct) [PMID 34591642]; FAM83B (IntAct) [PMID 34591642]; FAM83H (IntAct) [PMID 34591642]; FANCC (IntAct/BioGRID) [PMID 24412244]; FASLG (BioGRID) [PMID 19807924]; FBP2 (IntAct/BioGRID) [PMID 24412244]; FGFR4 (IntAct/BioGRID) [PMID 35384245]; FLOT1 (IntAct) [PMID 34591642]; FLOT2 (IntAct) [PMID 34591642]; FLRT1 (IntAct/BioGRID) [PMID 28514442, 33961781]; FOS (IntAct) [PMID 32814053]; FSCN1 (IntAct) [PMID 34591642]; FTL (IntAct/BioGRID) [PMID 18230642, 18624398]; FUT8 (IntAct) [PMID 34591642]; GAB1 (IntAct) [PMID 8596638, 34591642]; GABRB1 (HPRD) [PMID 11606067]; GALNT12 (IntAct/BioGRID) [PMID 24412244]; GJA1 (BioGRID) [PMID 35022385].
PIK3CA interacts with GLIS2 (BioGRID) [PMID 28205554]; GNAI3 (BioGRID) [PMID 27684187]; GNAQ (BioGRID/HPRD) [PMID 12704201]; GNB1 (BioGRID) [PMID 19117013]; GPC1 (IntAct) [PMID 34591642]; GPR150 (BioGRID) [PMID 33961781]; GRB2 (IntAct/BioGRID) [PMID 9565634, 19380743, 21706016, 28514442, 32814053, 33961781]; GRIN2B (HPRD) [PMID 10620012]; GSN (BioGRID) [PMID 11577104]; HAVCR2 (IntAct/BioGRID) [PMID 28514442, 33961781]; HCLS1 (IntAct) [PMID 34591642]; HDAC1 (IntAct/BioGRID) [PMID 26496610]; HRAS (IntAct/BioGRID/HPRD) [PMID 8665852, 9150145, 10783161, 11313862, 14724584, 24412244]; HTT (IntAct) [PMID 32814053]; IFITM3 (IntAct) [PMID 34591642]; IGHA1 (IntAct) [PMID 34591612]; IGHG1 (IntAct) [PMID 34591612]; IGKC (IntAct) [PMID 34591612]; IL13RA2 (IntAct/BioGRID) [PMID 25640309]; IL1RAP (IntAct) [PMID 34591642]; IL20RA (IntAct/BioGRID) [PMID 28514442, 33961781]; IL24 (IntAct/BioGRID) [PMID 25640309]; IL3 (HPRD) [PMID 9113989]; ILF3 (BioGRID) [PMID 35271311]; INF2 (IntAct) [PMID 34591642].
PIK3CA interacts with IRF7 (IntAct) [PMID 34591642]; IRS1 (IntAct/BioGRID) [PMID 12933652, 14511371, 16150444, 16354680, 23604317, 23643389 and 3 more]; IRS2 (IntAct/BioGRID/HPRD) [PMID 9113989, 12933652, 25879670, 34591642]; IRS4 (BioGRID/HPRD) [PMID 11912194, 33961781]; ITIH1 (IntAct/BioGRID) [PMID 18230642, 18624398]; ITPRIP (IntAct) [PMID 34591642]; KCNE3 (BioGRID) [PMID 33961781]; KIAA1671 (IntAct) [PMID 34591642]; KIT (BioGRID) [PMID 7520444, 7691885]; KRAS (BioGRID) [PMID 10783161, 34079125]; LAD1 (IntAct) [PMID 34591642]; LAMP1 (BioGRID) [PMID 34079125]; LCK (BioGRID/HPRD) [PMID 8020561, 8246987, 14583609]; LGALS8 (IntAct) [PMID 34591642]; LIMA1 (IntAct) [PMID 34591642]; LTF (IntAct/BioGRID) [PMID 34591612]; MAGED1 (IntAct) [PMID 34591642]; MANSC1 (IntAct/BioGRID) [PMID 28514442, 33961781]; MAP1B (IntAct) [PMID 34591642]; MAP2K1 (IntAct/BioGRID) [PMID 24412244]; MAPT (IntAct) [PMID 35063084]; MATN2 (BioGRID) [PMID 27684187]; MELTF (IntAct) [PMID 34591642]; MISP (IntAct) [PMID 34591642]; MPRIP (IntAct) [PMID 34591642].
PIK3CA interacts with MRAS (HPRD) [PMID 10803462]; MRPL38 (IntAct) [PMID 34591642]; MUC5B (IntAct/BioGRID) [PMID 34591612]; MYC (BioGRID) [PMID 28205554]; MYH10 (IntAct/BioGRID) [PMID 27684187, 34591642]; MYH14 (IntAct) [PMID 34591642]; MYH9 (IntAct) [PMID 34591642]; MYO18A (IntAct) [PMID 34591642]; MYO19 (IntAct) [PMID 34591642]; MYO1B (IntAct/BioGRID) [PMID 27684187, 34591642]; MYO1C (IntAct) [PMID 34591642]; MYO1D (IntAct) [PMID 34591642]; MYO5A (IntAct) [PMID 34591642]; MYO6 (IntAct) [PMID 34591642]; NEDD4L (BioGRID) [PMID 27339899, 36052751]; NEDD9 (IntAct/BioGRID) [PMID 18230642, 18624398]; NF2 (IntAct) [PMID 34591642]; NLGN3 (IntAct/BioGRID) [PMID 28514442, 33961781]; NOTCH1 (BioGRID) [PMID 14583609]; NRAS (BioGRID/HPRD) [PMID 7820549, 30639242]; NTRK1 (BioGRID) [PMID 25921289]; PAQR3 (BioGRID) [PMID 35755276]; PCBP1 (IntAct/BioGRID) [PMID 26186194, 28514442, 33961781]; PDGFRA (BioGRID) [PMID 7682895]; PDGFRB (HPRD) [PMID 8702949].
PIK3CA interacts with PDK1 (BioGRID) [PMID 21041639]; PIGR (IntAct/BioGRID) [PMID 34591612]; PIK3R1 (IntAct/DIP/BioGRID/HPRD) [PMID 7929193, 7957566, 9113989, 9235916, 9565634, 10358772 and 28 more]; PIK3R2 (IntAct/DIP/BioGRID) [PMID 9113989, 10358772, 11313862, 19380743, 22402981, 23604317 and 6 more]; PIK3R3 (IntAct/BioGRID/HPRD) [PMID 9415396, 22402981, 25814554, 26496610, 28514442, 33961781 and 2 more]; PIP (IntAct/BioGRID) [PMID 34591612]; PIP5K1C (IntAct) [PMID 34591642]; PLAU (IntAct) [PMID 34591642]; PLCG1 (IntAct/BioGRID) [PMID 8561895, 31585087]; PLEC (IntAct) [PMID 34591642]; PLEKHA5 (IntAct) [PMID 34591642]; PLEKHG3 (IntAct) [PMID 34591642]; POLR2G (IntAct) [PMID 34591642]; PPIA (BioGRID) [PMID 34591612]; PPP1R10 (IntAct) [PMID 34591642]; PPP1R9B (IntAct) [PMID 34591642]; PPP2R1B (IntAct) [PMID 34591642]; PPP2R5A (BioGRID) [PMID 34591612]; PPP6R1 (IntAct) [PMID 34591642]; PRKCD (HPRD) [PMID 11676480]; PRR4 (IntAct/BioGRID) [PMID 34591612]; PSMC3IP (IntAct/BioGRID) [PMID 25640309]; PSMD10 (BioGRID) [PMID 34591612]; PTK2 (IntAct/BioGRID) [PMID 10733346, 22402981]; PTPN11 (BioGRID) [PMID 9565634, 9660791, 26839216].
PIK3CA interacts with PTPRZ1 (IntAct) [PMID 34591642]; PTTG1 (BioGRID) [PMID 15845362]; RAB11B (IntAct) [PMID 34591642]; RAC1 (BioGRID) [PMID 25819133]; RAC3 (BioGRID) [PMID 31871319]; RAPGEF5 (BioGRID) [PMID 8561895]; RASD2 (BioGRID/HPRD) [PMID 14724584, 16757351]; RASGRP3 (BioGRID) [PMID 15213298]; RELA (BioGRID) [PMID 15932879]; RHOH (BioGRID) [PMID 31871319]; RHOQ (BioGRID) [PMID 31871319]; RND3 (IntAct) [PMID 34591642]; RNF19B (IntAct/BioGRID) [PMID 28514442, 33961781]; RPAP3 (IntAct) [PMID 34591642]; RPS20 (IntAct/BioGRID) [PMID 18230642, 18624398]; RPS27 (BioGRID) [PMID 27684187]; RPS3 (BioGRID) [PMID 27684187]; SCGB2A1 (IntAct/BioGRID) [PMID 34591612]; SEC16A (IntAct) [PMID 34591642]; SEPTIN6 (IntAct) [PMID 34591642]; SFRP4 (IntAct/BioGRID) [PMID 24412244]; SGK1 (BioGRID) [PMID 10357815]; SH3GLB1 (IntAct) [PMID 34591642]; SH3KBP1 (HPRD) [PMID 10921882]; SIK2 (IntAct) [PMID 27478041].
PIK3CA interacts with SIPA1L1 (IntAct) [PMID 34591642]; SLC31A1 (BioGRID) [PMID 33961781]; SLTM (IntAct) [PMID 34591642]; SMAD2 (BioGRID) [PMID 16806069]; SMAD3 (BioGRID) [PMID 16806069]; SNX9 (BioGRID) [PMID 17242350]; SON (IntAct) [PMID 34591642]; SPECC1 (IntAct) [PMID 34591642]; SPECC1L (IntAct) [PMID 34591642]; SPTAN1 (IntAct) [PMID 34591642]; SPTBN1 (IntAct) [PMID 34591642]; SPTBN2 (IntAct) [PMID 34591642]; SQSTM1 (IntAct/BioGRID) [PMID 18230642, 18624398, 27684187]; SRC (IntAct) [PMID 34591642]; STAT1 (BioGRID) [PMID 11438544]; STK11 (BioGRID) [PMID 28205554]; STRN4 (IntAct) [PMID 34591642]; STUB1 (IntAct) [PMID 34591642]; SUN2 (IntAct/BioGRID) [PMID 28514442, 33961781]; SVIL (IntAct) [PMID 34591642]; THOC5 (IntAct) [PMID 34591642]; THRSP (IntAct/BioGRID) [PMID 25640309]; TICAM1 (HPRD) [PMID 15940673]; TMEM52B (IntAct/BioGRID) [PMID 28514442, 33961781]; TMEM74 (BioGRID) [PMID 33961781].
PIK3CA interacts with TMOD1 (IntAct/BioGRID) [PMID 24412244]; TNFRSF1A (BioGRID) [PMID 15707590]; TNFSF13 (IntAct/BioGRID) [PMID 25640309]; TP53 (IntAct) [PMID 32606738]; TRAF6 (BioGRID) [PMID 29729098]; TRIM25 (IntAct) [PMID 22810585, 28169297]; TRIM67 (BioGRID) [PMID 36215168]; TSPAN14 (IntAct/BioGRID) [PMID 26496610]; TXNIP (BioGRID) [PMID 31669268]; UBE2G2 (IntAct) [PMID 34591642]; UBR4 (IntAct) [PMID 34591642]; UBTF (BioGRID) [PMID 17332342]; UFD1 (IntAct/BioGRID) [PMID 18230642, 18624398]; UMPS (IntAct/BioGRID) [PMID 25640309]; UNC50 (IntAct) [PMID 34591642]; UTP11 (IntAct) [PMID 34591642]; VARS2 (IntAct/BioGRID) [PMID 18230642, 18624398]; VIRMA (BioGRID) [PMID 29507755]; WDR1 (IntAct) [PMID 34591642]; WDR5 (BioGRID) [PMID 21531708]; YIPF3 (IntAct) [PMID 34591642]; YWHAH (BioGRID) [PMID 11969417]; YY1 (IntAct) [PMID 34591642]; ZDHHC1 (IntAct/BioGRID) [PMID 28514442, 33961781]; ZDHHC18 (BioGRID) [PMID 30658672].
PIK3CA interacts with ZDHHC23 (BioGRID) [PMID 30658672]; ZG16B (IntAct/BioGRID) [PMID 34591612]; ZNF326 (IntAct) [PMID 34591642].
PIK3CA is in a complex with PIK3R1 (IntAct/CORUM) [PMID 10372961, 10508235, 11114738, 13678960, 14681455, 15689573 and 7 more]; PIK3R2 (IntAct) [PMID 10372961, 10508235, 14681455, 15996891, 16307172, 16621671 and 4 more]; PIK3R3 (IntAct) [PMID 14681455, 20379207, 22402981, 24587488].